MRM3 (Homo sapiens): relations recorded in MSigDB transcription factor motif sets

MRM3 has its expression controlled by ATF2; ATF3; CREB1; E4F1; JUN.